Organism: Homo sapiens
Source: miEAA, NPInter mature

microRNAs (20):
hsa-miR-4261, hsa-miR-373-3p, hsa-miR-205-3p, hsa-miR-4280, hsa-miR-194-5p, hsa-miR-494-3p, hsa-miR-548c-3p, hsa-miR-376b-3p, hsa-miR-616-3p, hsa-miR-371a-3p, hsa-miR-376a-3p, hsa-miR-216a-3p, hsa-miR-3133, hsa-miR-302b-3p, hsa-miR-216b-5p, hsa-miR-155-3p, hsa-miR-186-3p, hsa-miR-105-3p, hsa-miR-891b, hsa-miR-302d-3p

microRNA set: ELF1
